FKBP1C
Homo sapiens, miEAA, miRTarBase mature

microRNAs (13):
hsa-miR-561-5p hsa-miR-543 hsa-miR-433-3p hsa-miR-181a-5p hsa-miR-889-5p hsa-miR-181c-5p hsa-miR-4262 hsa-miR-181d-5p hsa-miR-6830-5p hsa-miR-181b-5p hsa-miR-1250-3p hsa-miR-541-5p hsa-miR-3925-5p
